# Gli1 (GLI-Kruppel family member GLI1)

Organism: Mus musculus
Source: DoRothEA, low-confidence levels D and E
Confidence scale: A (highest, curated) to E (lowest, predicted from motifs or co-expression)

Confidence D, negative mode of regulation (27):
Alcam, Ccpg1, Dars2, Dnajb9, Egr2, Emb, Fas, Foxa1, Gatm, Gosr1, H2ax, Jup, Kank1, Kidins220, Mmp13, Mtus1, Myc, Myo1e, Ntrk2, Pde4b, Prkch, Sgk1, Sh3glb1, Slit2, Synm,
Tom1, Tsc22d1

Confidence D, positive mode of regulation (49):
Usp7, Asic2, Jun, Bhlhe41, Wnt2b, Npdc1, Wnt5a, Ptch1, Foxa2, Sox9, Ptch2, Bcl2, Bmp4, Cdk2, Rgs16, Tst, Slc19a1, Akt1, Pltp, Pdgfra, Spp1, Th, Mgmt, Smad4, Ccnd2,
Igfbp6, Ccn1, Pvr, Hhip, Cxcr4, Prpsap1, Sfrp1, Nkx2-9, Socs1, Myo15a, Drg2, Cp, Wnt10b, Wnt9a, Bnc1, Mtss1, Il1r2, Mycl, Itih3, Gli2, Wnt4, Trp53, Muc5ac, Wnt2
